Organism: Homo sapiens
Source: Harmonizome dataset GO Biological Process Annotations 2015
Set type: biological process

Genes (420):
ATP6V0A2, KCNJ1, ASIC5, MT-ATP6, KCNC2, SLC24A1, MT-CO2, KCNK3, SLC38A8, SCN3A, DMAC2L, SLC4A5, KCNIP1, UCP2, KCNA7, SLC17A5, SLC6A3, KCNG3, ATP1B3, SCN1A, KCNK9, VPS9D1, PKD2L1, SLC5A7, SLC9A9,
MT-CYB, KCNQ5, ADCYAP1, NEDD4L, ATP1B4, ATP5F1D, KCNJ13, CYB5A, KCNK15, HCN4, SLC12A3, KCNJ4, SLC17A3, KCNC4, WNK4, ATP6V1E1, KCNJ14, SLC5A12, SLC17A1, SLC6A15, SLC4A4, COX4I2, KCNJ9, KCNIP2, EDNRA,
HVCN1, HCN2, KCNJ10, TCIRG1, KCNK17, SLC36A2, ATP6V1D, FXYD4, ATP6V1G1, MTMR6, SLC9A7, HCN3, SLC5A6, KCNE2, TSC1, KCNG2, PKD2, PRKAG2, PRKAB2, ATP6V1C1, SLC11A2, COX6B1, ATP5PF, CNGA2, COX7B2,
ATP6AP1, HCN1, KCNJ6, ASIC2, SLC38A1, KCNB1, SLC18A2, ATP5MC2, COX5A, COX4I1, SGK1, ADORA3, RHBG, SLC5A1, SCN10A, SLC5A8, KCNE1, SLC9C1, SLC24A4, SLC13A1, SLC47A1, HTR3A, TRAPPC10, KCNA10, COX8A,
SLC38A3, SLC9A2, KCNJ11, KCNJ3, SLC9A4, KCNF1, SLC38A11, ATP5PB, SCNN1A, EDN1, ATP6V1C2, MT-ATP8, SLC23A2, KCND3, RHCE, CDKN1B, BTK, SLC38A7, SLC9A6, ATP1A1, ATP6V0D1, CNGA3, SLC8A2, KLHL3, TMEM38A,
SLC13A5, SLC38A2, RHAG, SLC5A9, ATP6V1H, ASIC3, SLC60A2, ATP1A4, SLC38A6, KCNIP3, NDUFA9, COMMD9, KCND2, ATP5PO, SLC38A10, SLC2A9, SLC24A2, COXFA4, VPS4B, SLC10A5, ATP6V0E1, SLC35A5, SLC12A2, SLC9B1, PRKN,
SLC33A2, COX6B2, KCNA4, CATSPER3, MT-CO3, SLC20A2, SLC10A1, AOC1, SLC12A8, NNT, SLC5A5, ACACA, P2RX1, KCNT2, ATP6V1E2, SLC44A4, SCN11A, SLC34A2, SLC10A7, XBP1, NOX1, ABCB11, COX5B, KCNQ1, ATP6V1G2,
SLC24A3, SLC35A1, ASIC4, KCNMB2, NSF, SLC9B2, COX10, CPT2, KCNS2, LYN, ATP5MGL, SLC17A6, KCNS3, KCNMA1, YWHAZ, SLC12A5, UQCR10, ATP6V1A, KCNK6, KCNH6, ATP6V1F, KCNIP4, KCNH2, KCNJ16, CDK2,
SLC36A1, TAF7, KCNQ3, FCER1A, SCN4A, SLC13A4, SLC10A4, ATP5MG, KCNN4, ANK1, SLC12A6, KCNJ12, SLC44A2, CPT1A, SLC4A9, KCNE4, ATP5F1A, SLC22A16, COA6, SLC10A2, ADA, PDZK1, SLC6A8, RHCG, SLC17A2,
SLC22A5, NALCN, ATP5F1B, P2RY12, ATP6V0E2, ATP5ME, KCNMB4, SLC35A3, SLC13A2, ABCC9, CNGA4, ATP4A, AQP1, ATP6V0B, COX6C, KCNMB3, CCT8L2, SLC38A4, SLC17A7, COMMD3, KCNJ8, SLC34A1, SCN7A, SCN4B, TRPM2,
UQCRC1, ATP6V1B1, SLC22A1, KCNH5, ATP6V1B2, ATP5MC1, ATP5PD, SNAP23, REST, SLC4A11, SCNN1D, SLC4A7, SLC5A4, SLC8A1, KCNC3, SLC17A8, SHROOM2, SNCA, SCN9A, SLC2A10, SLC9A1, KCNK2, SLC4A8, DRD1, KCNK1,
NHERF1, SLC5A10, RHD, COX15, ATP6V0A1, SLC35A2, KCNE5, SLC33A1, SCN5A, KCNN3, SLC15A2, CNGB1, SLC9A3, KCNH3, SLC17A4, TMEM38B, KCNE3, ABCC8, SLC10A6, KCNJ5, ATP12A, COX7A2, COX6A1, KCNK18, COX7C,
KCNH7, SLC8A3, KCNG1, KCNK16, KCNG4, CATSPER4, SLC9A5, ATP6AP1L, KCNA5, KCNK13, SLC9A8, SCN1B, UCP1, SLC24A5, KCNJ15, KCNJ2, KCNV1, SLC13A3, UQCRFS1, PARK7, SCN8A, KCNH1, NOX5, CHRM5, ATP6V0D2,
ATP6V1G3, KCNA2, SLC22A4, SLC36A3, KCNC1, STOML2, COX7A1, ATP5F1E, HPN, SLC12A7, ATP4B, KCNA6, CPT1B, KCNH8, KCNS1, KCND1, ATP5MC3, KCNMB1, PRKAA2, SLC18A3, SLC23A1, COX8C, ATP6V0A4, FCER1G, KCNQ2,
ACACB, SLC9C2, ATP1B2, SYK, KCNH4, FXYD2, SLC9D1, SLC3A2, KCNK12, ASIC1, SCNN1G, MT-CO1, GJA5, ATP5MF, SLC20A1, SCN2B, SLC4A10, ATP1B1, SURF1, SLC8B1, KCNN2, SLC5A2, CNGA1, KCNB2, ATP6V0C,
UQCRQ, KCNAB1, KCNK7, SLC44A1, UCP3, CHP1, KCNA3, KCNQ4, KCNN1, KCNU1, COX6A2, ATP1A3, KCNT1, SCN2A, SLC12A4, SLC15A1, KCNK5, KCNAB3, OAZ3, SLC5A11, SLC35A4, ATP5F1C, UQCRH, COX11, PSEN1,
SCN3B, SLC25A20, KCNV2, SLC6A4, KCNK4, SLC22A2, UQCR11, SLC22A3, TRPM5, KCNK10, AZIN2, KCNAB2, ATP1A2, KCNA1, SCNN1B, CNGB3, SLC34A3, SLC12A1, COX7A2L, COX7B

Gene set: monovalent inorganic cation transport
The directed movement of inorganic cations with a valency of one into, out of or within a cell, or between cells, by means of some agent such as a transporter or pore. Inorganic cations are atoms or small molecules with a positive charge which do not contain carbon in covalent linkage. (Gene Ontology, GO_0015672)
Link: http://amigo.geneontology.org/amigo/term/GO:0015672
